Organism: Homo sapiens
Source: Enrichr library DGIdb Drug Targets 2024
Set type: protein targets of a drug or compound
Resource: https://dgidb.org/

Genes (19):
FGFR1, FGFR2, FGFR3, FGFR4, MTOR, PIK3C2A, PIK3C2B, PIK3C2G, PIK3C3, PIK3CA, PIK3CB, PIK3CD, PIK3CG, PIK3R1, PIK3R2, PIK3R3, PIK3R4, PIK3R5, PIK3R6

Gene set: BGJ398
